Organism: Mus musculus
Source: miEAA, miRTarBase mature

microRNAs (7):
- mmu-miR-344d-3p
- mmu-miR-466q
- mmu-miR-669c-3p
- mmu-miR-466f-3p
- mmu-miR-344e-3p
- mmu-miR-467f
- mmu-miR-410-3p

microRNA set: Erlec1
